Relations of Homo sapiens APLNR in MSigDB transcription factor motif sets, through Pathway Commons

APLNR has its expression controlled by MAZ; RUNX1.